# U4 snRNA 3'-end processing (GO:0034475)

Organism: Saccharomyces cerevisiae
Source: YeastEnrichr library GO Biological Process 2018
Set type: genes annotated to a Gene Ontology biological process

Genes (15):
RRP40 RRP42 RRP43 MTR3 RNT1 RRP45 TRF5 RRP6 LRP1 RRP46 RRP4 MTR4 SKI6 REX2 PAP2
